GO term: negative regulation of integrin biosynthetic process
Species: Homo sapiens
Database: Gene Ontology annotations
Description: Any process that stops, prevents, or reduces the frequency, rate or extent of the chemical reactions and pathways resulting in the formation of integrins.
Identifier: GO:0045720
Synonyms: down regulation of integrin biosynthetic process; down-regulation of integrin biosynthetic process; downregulation of integrin biosynthetic process; negative regulation of integrin anabolism; negative regulation of integrin biosynthesis; negative regulation of integrin formation
Parent terms: is a negative regulation of macromolecule biosynthetic process; is a regulation of integrin biosynthetic process; is a negative regulation of cellular component organization
Regulates: negatively regulates integrin biosynthetic process
Aspect: biological process
Evidence codes: IMP mutant phenotype

Genes annotated directly (1):
- TMEFF2 (transmembrane protein with EGF like and two follistatin like domains 2): acts upstream of or within, IMP PMID:24632071
